Nystagmus-induced head nodding
Homo sapiens, DisGeNET, all sources

UMLS: C4025788
Class: Disease or Syndrome

Score 0.1 to 0.3 (9):
ELN, GTF2I, LIMK1, GPR143, RFC2, CLIP2, BAZ1B, GTF2IRD1, TBL2
